Organism: Mus musculus
Source: Gene Ontology annotations
Aspect: molecular function
Evidence codes: IBA biological aspect of ancestor; IDA direct assay; IEA electronic annotation; IMP mutant phenotype; ISO sequence orthology; ISS sequence or structural similarity

Genes annotated directly (4):
- Slc15a1 (solute carrier family 15 (oligopeptide transporter), member 1): enables, IDA PMID:26320580; IBA; IEA; ISO
- Slc15a2 (solute carrier family 15 (H+/peptide transporter), member 2): enables, IMP PMID:29784761; ISS; IBA; ISO; 1 more
- Slc15a3 (solute carrier family 15, member 3): enables, ISS; IBA; IEA; ISO
- Slc15a4 (solute carrier family 15, member 4): enables, ISS; IBA; IEA; ISO

Further genes annotated to more specific terms (1):
Mfsd1

GO term: dipeptide transmembrane transporter activity
Enables the transfer of a dipeptide from one side of a membrane to the other. A dipeptide is a combination of two amino acids linked together by a peptide (-CO-NH-) bond.
Identifier: GO:0071916
Parent terms: is a oligopeptide transmembrane transporter activity
Child terms with annotated genes: dipeptide uniporter activity (1)
